protein K69-linked ufmylation (GO:1990592)
Mus musculus, miEAA, GO Annotations indirect mature

microRNAs (2):
- mmu-miR-9-5p
- mmu-miR-15a-5p
